H3K4me1_erythroblast_mm9_3 (part 1 of 3)
Mus musculus (genes given as human orthologs), Harmonizome dataset ENCODE Histone Modification Site Profiles

Set type: histone modification site profile
Association: gene-histone modification site profile associations by modification of histone near gene in cell line
Measurement: histone DNA-binding by ChIP-seq

Genes (8364):
A3GALT2, AAAS, AADAT, AAGAB, AAK1, AAMDC, AAR2, AARS1, AARS2, AARSD1, AASDH, AASDHPPT, AATF, ABAT, ABCA1, ABCA17P, ABCA2, ABCA5, ABCB7, ABCB8, ABCC1, ABCC10, ABCD1, ABCD2, ABCD3,
ABCE1, ABCF1, ABCF2, ABCF3, ABCG2, ABCG5, ABCG8, ABHD10, ABHD11, ABHD13, ABHD14A, ABHD17B, ABHD18, ABHD3, ABHD5, ABHD6, ABI1, ABI2, ABL1, ABLIM2, ABLIM3, ABRACL, ABRAXAS1, ABRAXAS2, ABTB3,
ACAA1, ACAA2, ACACA, ACAD10, ACAD11, ACAD8, ACAD9, ACADL, ACADM, ACADSB, ACADVL, ACAP2, ACAP3, ACAT1, ACAT2, ACBD3, ACBD5, ACBD7, ACCS, ACE, ACER1, ACER2, ACER3, ACIN1, ACKR1,
ACO1, ACO2, ACOT1, ACOT13, ACOT2, ACOT4, ACOT6, ACOT7, ACOT8, ACOT9, ACOX1, ACOX3, ACP2, ACP6, ACRBP, ACSBG2, ACSF2, ACSL3, ACSL4, ACTL10, ACTL6A, ACTL6B, ACTL9, ACTMAP, ACTN1,
ACTN2, ACTR10, ACTR3B, ACTR6, ACTR8, ACVR1B, ACVR2A, ACVR2B, ACY3, ACYP2, ADA, ADAM15, ADAM17, ADAM19, ADAM1A, ADAM1B, ADAM21, ADAM33, ADAM8, ADAM9, ADAMTS10, ADAMTS17, ADAMTS20, ADAMTS3, ADAMTS6,
ADAMTS7, ADAP1, ADAP2, ADARB1, ADAT1, ADAT2, ADCK1, ADCK2, ADCK5, ADCY3, ADCY5, ADD3, ADGRA3, ADGRE5, ADGRF5, ADGRG3, ADGRG5, ADGRG7, ADGRV1, ADH5, ADHFE1, ADI1, ADIPOR1, ADIPOR2, ADK,
ADM2, ADNP, ADNP2, ADO, ADORA2A, ADORA2B, ADPRHL1, ADPRM, ADPRS, ADRA2A, ADRB1, ADRB3, ADRM1, ADSL, ADSS1, ADSS2, AEBP2, AEN, AFAP1, AFF4, AFG1L, AFG2A, AFG2B, AFG3L1P, AFTPH,
AGA, AGAP1, AGAP2, AGAP3, AGBL2, AGBL3, AGBL4, AGBL5, AGK, AGL, AGO1, AGO3, AGO4, AGPAT3, AGPAT5, AGPS, AGRP, AGT, AHCYL2, AHI1, AHNAK, AHR, AHRR, AHSA1, AHSA2P,
AHSG, AIF1L, AIFM1, AIFM2, AIG1, AIMP1, AIRE, AK1, AK3, AK4, AK7, AKAIN1, AKAP1, AKAP13, AKAP19, AKAP5, AKAP7, AKAP8L, AKAP9, AKIRIN2, AKNAD1, AKR1B1, AKR1B10, AKR1E2, AKR7A2,
AKT1, AKTIP, ALAS1, ALAS2, ALCAM, ALDH1A1, ALDH1A2, ALDH1B1, ALDH1L1, ALDH1L2, ALDH2, ALDH3A2, ALDH3B1, ALDH5A1, ALDH7A1, ALDH8A1, ALDH9A1, ALG1, ALG10B, ALG12, ALG13, ALG14, ALG2, ALG3, ALG5,
ALG6, ALG8, ALK, ALKAL2, ALKBH1, ALKBH3, ALKBH6, ALOX12, ALOX12B, ALOX15, ALOX5, ALOX5AP, ALPK1, ALPK3, ALPL, ALS2, AMACR, AMBRA1, AMD1, AMD1P2, AMDHD1, AMDHD2, AMER1, AMFR, AMHR2,
AMIGO1, AMIGO2, AMIGO3, AMMECR1L, AMN, AMOT, AMOTL2, AMPH, AMT, AMZ2, ANAPC1, ANAPC10, ANAPC13, ANAPC15, ANAPC16, ANAPC4, ANAPC5, ANGEL1, ANGPT1, ANGPTL2, ANGPTL4, ANGPTL6, ANKEF1, ANKIB1, ANKLE1,
ANKLE2, ANKMY1, ANKMY2, ANKRA2, ANKRD12, ANKRD13A, ANKRD13C, ANKRD16, ANKRD17, ANKRD2, ANKRD23, ANKRD26, ANKRD28, ANKRD29, ANKRD34A, ANKRD34B, ANKRD35, ANKRD36, ANKRD37, ANKRD39, ANKRD40, ANKRD42, ANKRD44, ANKRD45, ANKRD49,
ANKRD50, ANKRD52, ANKRD53, ANKRD55, ANKRD6, ANKRD61, ANKRD63, ANKS1A, ANKS3, ANO10, ANO6, ANP32E, ANTXR2, ANXA11, ANXA2, ANXA3, ANXA4, ANXA5, ANXA6, ANXA7, ANXA9, AOX1, AP1AR, AP1B1, AP1G1,
AP1M1, AP1S1, AP1S2, AP1S3, AP3B1, AP3M1, AP3M2, AP3S1, AP3S2, AP4E1, AP4M1, AP5B1, AP5Z1, APAF1, APBA1, APBB1, APBB3, APC2, APCDD1, APEX2, APH1A, APH1B, APIP, APLF, APLP1,
APMAP, APOA1, APOBEC1, APOBEC3B, APOC2, APOC3, APOC4, APOL6, APOO, APOOL, APP, APPBP2, APPL1, APTX, AQP11, AQP7, AQP9, AQR, ARAF, ARAP3, ARB2A, ARC, ARCN1, ARF3, ARF4,
ARF5, ARF6, ARFGAP1, ARFGEF2, ARFIP1, ARFIP2, ARFRP1, ARG2, ARGLU1, ARHGAP10, ARHGAP11A, ARHGAP12, ARHGAP15, ARHGAP20, ARHGAP22, ARHGAP25, ARHGAP26, ARHGAP28, ARHGAP29, ARHGAP30, ARHGAP31, ARHGAP33, ARHGAP9, ARHGDIB, ARHGDIG,
ARHGEF1, ARHGEF10, ARHGEF11, ARHGEF15, ARHGEF18, ARHGEF26, ARHGEF28, ARHGEF37, ARHGEF4, ARHGEF9, ARID1B, ARID5A, ARID5B, ARIH1, ARIH2, ARK2N, ARL1, ARL10, ARL13B, ARL14EP, ARL2BP, ARL3, ARL4A, ARL4C, ARL4D,
ARL5B, ARL5C, ARL6, ARL6IP1, ARL6IP4, ARL6IP5, ARL6IP6, ARL8A, ARL9, ARMC10, ARMC12, ARMC2, ARMC3, ARMC8, ARMC9, ARMCX1, ARMCX2, ARMCX3, ARMCX5, ARMCX6, ARMH1, ARMH3, ARMH4, ARPC1A, ARPC4,
ARPC5, ARRB2, ARRDC1, ARRDC3, ARRDC4, ARSA, ARSB, ARSK, ART1, ARV1, AS3MT, ASAH1, ASAP2, ASAP3, ASB1, ASB13, ASB15, ASB16, ASB3, ASB7, ASCC1, ASCL2, ASCL4, ASCL5, ASF1A,
ASGR1, ASH1L, ASH2L, ASIC1, ASNS, ASNSD1, ASPHD2, ASRGL1, ASS1, ASXL2, ATAD1, ATAD2, ATAD2B, ATAD3A, ATCAY, ATE1, ATF3, ATF6, ATF6B, ATF7, ATF7IP, ATF7IP2, ATG10, ATG101, ATG12,
ATG13, ATG14, ATG16L2, ATG3, ATG4A, ATG4C, ATG5, ATG7, ATIC, ATL1, ATL2, ATM, ATMIN, ATN1, ATOH8, ATOSA, ATOSB, ATP10A, ATP10D, ATP11A, ATP11B, ATP11C, ATP13A1, ATP13A3, ATP1B1,
ATP1B3, ATP23, ATP2A2, ATP2A3, ATP2B1, ATP2C1, ATP4A, ATP5F1A, ATP5F1C, ATP5IF1, ATP5MC1, ATP5MC2, ATP5MC3, ATP5MG, ATP5MJ, ATP5MK, ATP5PB, ATP5PD, ATP6V0A2, ATP6V0E2, ATP6V1A, ATP6V1B1, ATP6V1C1, ATP6V1F, ATP6V1G1,
ATP6V1H, ATP7A, ATP8A2, ATP8B2, ATP9B, ATPAF1, ATR, ATRIP, ATRN, ATRNL1, ATRX, ATXN1, ATXN10, ATXN1L, ATXN2L, ATXN3, ATXN7, ATXN7L2, ATXN7L3B, AUH, AURKAIP1, AURKB, AUTS2, AVIL, AVL9,
AVPI1, AWAT2, AZI2, AZIN2, B3GALT2, B3GAT2, B3GNT1, B3GNT4, B3GNT8, B4GALNT1, B4GALNT2, B4GALNT3, B4GALNT4, B4GALT2, B4GALT7, B9D1, BAAT, BABAM1, BABAM2, BACC1, BACE1, BACH1, BAD, BAG1, BAG2,
BAG4, BAG5, BAG6, BAHCC1, BAIAP2, BAIAP2L1, BAIAP3, BAK1, BAMBI, BAP1, BATF2, BATF3, BAZ1A, BAZ2A, BAZ2B, BBLN, BBOF1, BBS10, BBS12, BBS2, BBS4, BBS5, BBS7, BBS9, BBX,
BCAM, BCAP29, BCAP31, BCAR3, BCAS2, BCAT2, BCDIN3D, BCKDHA, BCL10, BCL2, BCL2L1, BCL2L15, BCL2L2, BCL3, BCL6, BCL7B, BCL9, BCL9L, BCLAF1, BCLAF3, BCR, BCS1L, BECN1, BEGAIN, BEND3,
BEND4, BEND6, BEST2, BET1, BET1L, BEX1, BEX2, BEX3, BEX4, BFAR, BFSP1, BGLAP, BHLHA15, BHLHE41, BICD1, BICDL1, BICDL2, BICRA, BICRAL, BIK, BIN2, BIRC3, BIRC6, BIVM, BLCAP,
BLMH, BLNK, BLOC1S2, BLOC1S3, BLOC1S5, BLOC1S6, BLTP1, BLTP2, BLTP3B, BLVRA, BLVRB, BLZF1, BMAL1, BMI1, BMP1, BMP8A, BMP8B, BMPR1A, BMPR2, BMS1, BNIP1, BNIP3, BNIP3L, BNIPL, BOD1,
BOD1L1, BOK, BOLA1, BOLL, BOP1, BORCS7, BORCS8, BPHL, BPNT1, BPTF, BRAF, BRAP, BRAT1, BRCC3, BRD1, BRD10, BRD2, BRD9, BRF2, BRICD5, BRIX1, BRME1, BRMS1, BRMS1L, BRPF1,
BRSK2, BRWD1, BSCL2, BSDC1, BSN, BSPRY, BST2, BTBD1, BTBD10, BTBD16, BTBD17, BTBD18, BTBD3, BTBD6, BTBD7, BTBD8, BTBD9, BTC, BTD, BTF3, BTF3L4, BTG1, BTG3, BTN2A2, BTNL10P,
BTRC, BUB1, BUB1B, BUD13, BUD23, BUD31, BZW1, BZW2, C10orf62, C10orf88, C11orf42, C11orf65, C11orf68, C11orf71, C11orf86, C12orf43, C12orf56, C12orf57, C12orf60, C14orf93, C15orf40, C15orf61, C15orf62, C16orf46, C16orf90,
C16orf95, C17orf100, C17orf107, C17orf58, C17orf75, C18orf32, C18orf54, C19orf38, C19orf44, C19orf53, C19orf67, C19orf81, C1D, C1GALT1, C1GALT1C1, C1orf146, C1orf159, C1orf162, C1orf174, C1orf21, C1orf210, C1orf216, C1orf53, C1orf54, C1orf74,
C1QL1, C1QL4, C1QTNF5, C1QTNF6, C1R, C1RL, C1S, C20orf173, C21orf91, C2CD2, C2CD3, C2CD4A, C2CD4B, C2CD4C, C2CD4D, C2CD5, C2orf42, C2orf69, C2orf72, C2orf76, C2orf81, C3AR1, C3orf38, C3orf52, C3orf70,
C3orf80, C4A, C4B, C4orf33, C4orf36, C4orf46, C5orf15, C5orf22, C5orf34, C5orf52, C6orf118, C6orf141, C6orf47, C6orf62, C7orf25, C7orf57, C8G, C8orf33, C8orf48, C8orf58, C8orf76, C8orf88, C9orf50, C9orf72, C9orf78,
C9orf85, CA1, CA12, CA13, CA14, CA4, CA5A, CA5B, CA7, CA9, CAAP1, CAB39L, CABCOCO1, CABIN1, CABLES1, CABLES2, CABP1, CABP2, CABYR, CACFD1, CACNA1B, CACNA1C, CACNA1G, CACNA1S, CACNB3,
CACTIN, CACUL1, CACYBP, CADM1, CADM2, CADM3, CADM4, CAGE1, CALCOCO1, CALCRL, CALD1, CALM1, CALM3, CALML4, CALR, CALR3, CALY, CAMK1, CAMK1D, CAMK2D, CAMK2G, CAMK2N2, CAMKK1, CAMKMT, CAMLG,
CAMSAP1, CAMSAP3, CAMTA1, CAND1, CAND2, CAP1, CAP2, CAPG, CAPN1, CAPN11, CAPN2, CAPNS1, CAPRIN2, CAPZA2, CAPZB, CARD10, CARD19, CARD6, CARD9, CARF, CARHSP1, CARM1, CARMIL1, CASC3, CASD1,
CASK, CASKIN1, CASP3, CASP6, CASP7, CASP8, CASP8AP2, CASS4, CAST, CASTOR2, CATSPERG, CAV2, CAVIN1, CAVIN3, CBFA2T2, CBFB, CBLB, CBLC, CBLIF, CBLL1, CBLN1, CBLN3, CBR3, CBR4, CBS,
CBX2, CBX4, CBX8, CBY1, CC2D1A, CC2D1B, CC2D2A, CCAR1, CCAR2, CCDC102A, CCDC106, CCDC107, CCDC112, CCDC116, CCDC117, CCDC120, CCDC122, CCDC125, CCDC126, CCDC127, CCDC13, CCDC134, CCDC138, CCDC141, CCDC142,
CCDC15, CCDC150, CCDC154, CCDC157, CCDC158, CCDC159, CCDC166, CCDC167, CCDC17, CCDC171, CCDC174, CCDC177, CCDC18, CCDC181, CCDC183, CCDC184, CCDC191, CCDC22, CCDC27, CCDC28A, CCDC28B, CCDC30, CCDC32, CCDC34, CCDC38,
CCDC39, CCDC40, CCDC43, CCDC47, CCDC50, CCDC57, CCDC59, CCDC61, CCDC62, CCDC66, CCDC69, CCDC77, CCDC83, CCDC85B, CCDC86, CCDC88A, CCDC88B, CCDC89, CCDC9, CCDC90B, CCDC91, CCDC92, CCDC93, CCDC97, CCHCR1,
CCL17, CCL22, CCL27, CCNA2, CCNB1IP1, CCNC, CCND2, CCNDBP1, CCNE2, CCNF, CCNG1, CCNG2, CCNH, CCNI, CCNJ, CCNJL, CCNK, CCNO, CCNQP1, CCNT2, CCP110, CCPG1, CCR2, CCSER2, CCT3,
CCT6A, CCT8, CCZ1, CD14, CD160, CD164L2, CD180, CD1D, CD200R1, CD247, CD248, CD27, CD276, CD2BP2, CD302, CD320, CD37, CD3D, CD3G, CD46, CD48, CD55, CD63, CD80, CD9,
CDA, CDADC1, CDAN1, CDC14A, CDC14B, CDC16, CDC25C, CDC26, CDC34, CDC37L1, CDC42, CDC42BPA, CDC42BPB, CDC42EP5, CDC42SE2, CDC50A, CDC50B, CDC5L, CDC7, CDC73, CDCA3, CDCA7, CDCA7L, CDCP1, CDCP2,
CDH15, CDH24, CDH5, CDHR2, CDHR5, CDIN1, CDIP1, CDK1, CDK10, CDK11B, CDK12, CDK13, CDK14, CDK16, CDK18, CDK19, CDK20, CDK2AP1, CDK2AP2, CDK5R1, CDK5R2, CDK5RAP1, CDK5RAP2, CDK6, CDK9,
CDKAL1, CDKL2, CDKL4, CDKL5, CDKN1C, CDKN2AIP, CDKN2B, CDKN2C, CDKN2D, CDKN3, CDNF, CDPF1, CDR2, CDR2L, CDS1, CDYL2, CEACAM1, CEBPB, CEBPD, CEBPE, CEBPG, CEBPZ, CEL, CELA1, CELA3B,
CELF1, CELF3, CELF5, CELF6, CELSR1, CELSR2, CELSR3, CEMIP2, CENATAC, CENPC, CENPE, CENPF, CENPH, CENPI, CENPK, CENPL, CENPM, CENPO, CENPP, CENPQ, CENPS, CENPT, CENPV, CENPW, CEP104,
CEP112, CEP120, CEP126, CEP131, CEP135, CEP15, CEP152, CEP162, CEP164, CEP170B, CEP19, CEP192, CEP250, CEP290, CEP295, CEP350, CEP41, CEP43, CEP44, CEP55, CEP63, CEP83, CEP85L, CEP89, CEP97,
CEPT1, CERK, CERS1, CERS2, CERS4, CERS5, CERS6, CERT1, CETN2, CETN3, CFAP100, CFAP119, CFAP206, CFAP210, CFAP221, CFAP263, CFAP276, CFAP298, CFAP299, CFAP300, CFAP36, CFAP410, CFAP418, CFAP43, CFAP44,
CFAP45, CFAP52, CFAP53, CFAP58, CFAP70, CFAP77, CFAP90, CFAP96, CFL1, CFL2, CGAS, CGN, CGNL1, CGREF1, CGRRF1, CH25H, CHAC1, CHAC2, CHAD, CHAMP1, CHCHD2, CHCHD4, CHCHD5, CHCHD6, CHCHD7,
CHCT1, CHD1, CHD1L, CHD3, CHD5, CHD6, CHD8, CHD9, CHDH, CHEK1, CHFR, CHIC2, CHID1, CHKA, CHKB, CHLSN, CHM, CHMP1A, CHMP2A, CHMP2B, CHMP3, CHMP4B, CHMP4C, CHMP6, CHMP7,
CHN1, CHORDC1, CHPF, CHPT1, CHRAC1, CHRD, CHRNA5, CHRNB1, CHRNB4, CHST13, CHST14, CHST15, CHST8, CHSY3, CHTF18, CHTF8, CHTOP, CHUK, CHURC1, CIAO2A, CIAO2B, CIAO3, CIAPIN1, CIART, CIB1,
CIB2, CIBAR1, CIBAR2, CIDEA, CIDEB, CILK1, CILP2, CIMAP1B, CIMAP1D, CIMIP2A, CIMIP5, CIMIP6, CINP, CIP2A, CIPC, CIROZ, CISD1, CISD3, CIT, CITED1, CITED2, CIZ1, CKAP2, CKAP2L, CKAP4,
CKB, CKLF, CKS1B, CKS2, CLASP1, CLBA1, CLCA1, CLCC1, CLCF1, CLCN3, CLCN4, CLCN5, CLCN7, CLDN11, CLDN12, CLDN23, CLDN25, CLDN3, CLDN4, CLDN5, CLEC10A, CLEC11A, CLEC18A, CLEC2D, CLEC3B,
CLEC4G, CLGN, CLHC1, CLIC1, CLIC3, CLIP1, CLIP2, CLK1, CLK4, CLMB, CLN3, CLN5, CLN6, CLNS1A, CLOCK, CLPB, CLPP, CLPTM1, CLPTM1L, CLPX, CLSPN, CLSTN3, CMA1, CMC1, CMPK1,
CMSS1, CMTM1, CMTM3, CMTM4, CMTM6, CMTM7, CMTM8, CMTR1, CMTR2, CMYA5, CNBD2, CNDP2, CNEP1R1, CNIH1, CNIH3, CNIH4, CNKSR1, CNMD, CNN1, CNN3, CNNM1, CNNM4, CNOT1, CNOT11, CNOT2,
CNOT3, CNOT4, CNOT6L, CNP, CNPY2, CNPY3, CNR2, CNRIP1, CNST, CNTD1, CNTFR, CNTLN, CNTROB, COA3, COA4, COA6, COA7, COA8, COBLL1, COCH, COG1, COG5, COG6, COG7, COIL,
COL11A2, COL1A1, COL1A2, COL23A1, COL4A3, COL4A4, COL5A3, COL8A2, COL9A2, COLEC11, COLGALT1, COLGALT2, COMMD10, COMMD2, COMMD3, COMMD4, COMMD6, COMMD7, COMMD8, COMMD9, COMP, COMTD1, COPA, COPB1, COPB2,
COPE, COPG2, COPRS, COPS3, COPS4, COPS5, COPS7A, COPS8, COPS9, COPZ2, COQ10A, COQ2, COQ3, COQ4, COQ6, COQ7, COQ8A, CORO1B, CORO1C, CORO2A, CORO6, CORO7, COTL1, COX10, COX11,
COX15, COX16, COX18, COX19, COX4I2, COX5B, COX6A1, COX6B1, COX6C, COX7A1, COX7A2, COX7A2L, COX7B, COX7C, COXFA4, COXFA4L2, COXFA4L3, CPA1, CPAP, CPEB1, CPEB2, CPEB4, CPLANE1, CPLANE2, CPLX1,
CPM, CPNE3, CPNE5, CPNE6, CPNE7, CPNE8, CPPED1, CPQ, CPSF3, CPSF4, CPSF4L, CPSF7, CPT1A, CPT1C, CPT2, CPTP, CPXM1, CRABP2, CRACR2B, CRADD, CRAMP1, CRB3, CRBN, CREB1, CREB3,
CREB3L1, CREB3L2, CREB3L4, CREBBP, CREBL2, CREBZF, CREG2, CRELD1, CRELD2, CRH, CRIM1, CRIPT, CRISP2, CRISPLD2, CRK, CRKL, CRLF1, CRLF2, CRMP1, CRNKL1, CROCC, CROT, CRPPA, CRTAP, CRY1,
CRYAA, CRYBG1, CRYL1, CRYZ, CSAD, CSDC2, CSF1, CSF2, CSF2RB, CSGALNACT1, CSNK1A1, CSNK1E, CSNK1G1, CSNK1G2, CSNK1G3, CSNK2A1, CSNK2A2, CSPP1, CSRNP2, CSRNP3, CSRP1, CSRP2, CST3, CST6, CST7,
CSTF2, CSTF2T, CSTF3, CSTPP1, CTBS, CTCF, CTCFL, CTDNEP1, CTDSPL, CTDSPL2, CTF1, CTH, CTIF, CTNNA3, CTNNAL1, CTNNB1, CTNNBIP1, CTNNBL1, CTNND1, CTNS, CTPS2, CTR9, CTRL, CTSA, CTSC,
CTSE, CTSK, CTSL, CTSO, CTSW, CTTN, CTTNBP2, CTTNBP2NL, CTU1, CTXN2, CUEDC1, CUEDC2, CUL1, CUL2, CUL3, CUL4A, CUL4B, CUL5, CUTC, CUX1, CWC15, CWC22, CWC25, CWF19L1, CWF19L2,
CX3CL1, CXADR, CXCL10, CXCL16, CXorf38, CXXC1, CXXC5, CYB561, CYB561A3, CYB561D1, CYB5B, CYB5D1, CYB5R1, CYB5R4, CYBA, CYBC1, CYBRD1, CYCS, CYFIP1, CYFIP2, CYGB, CYLD, CYP17A1, CYP1A1, CYP20A1,
CYP26A1, CYP26C1, CYP27A1, CYP27B1, CYP2B6, CYP2R1, CYP2S1, CYP2U1, CYP39A1, CYP46A1, CYP4F3, CYP4X1, CYP51A1, CYP7B1, CYRIA, CYRIB, CYS1, CYSTM1, CYTH1, CYTH2, CYTIP, CZIB, D2HGDH, DACH1, DACH2,
DACT1, DACT3, DAGLA, DALRD3, DANCR, DAND5, DAO, DAP, DAPK1, DARS1, DARS2, DAZAP2, DAZL, DBI, DBN1, DBNDD1, DBNDD2, DBNL, DBR1, DBT, DCAF1, DCAF11, DCAF12L1, DCAF13, DCAF17,
DCAF4, DCAF5, DCAF6, DCAF7, DCAF8, DCAKD, DCBLD1, DCBLD2, DCDC2B, DCK, DCLK2, DCLRE1C, DCP1A, DCP1B, DCPH1, DCPS, DCTN3, DCTN5, DCTN6, DCUN1D2, DCUN1D3, DCUN1D5, DDAH1, DDB2, DDC,
DDHD2, DDI2, DDIT4, DDN, DDOST, DDRGK1, DDT, DDX1, DDX10, DDX11, DDX17, DDX18, DDX19B, DDX25, DDX31, DDX3X, DDX42, DDX43, DDX46, DDX47, DDX49, DDX50, DDX52, DDX54, DDX55,
DDX6, DEAF1, DECR2, DEF6, DEGS1, DENND10, DENND11, DENND1A, DENND1B, DENND1C, DENND2B, DENND2D, DENND3, DENND5B, DENND6B, DENR, DEPDC1, DEPDC1B, DEPDC7, DEPP1, DEPTOR, DERL2, DERL3, DESI2, DET1,
DEXI, DFFA, DFFB, DGAT2, DGKE, DGKH, DGUOK, DHCR24, DHCR7, DHDDS, DHFR, DHODH, DHRS1, DHRS11, DHRS3, DHRS7, DHRS7B, DHX15, DHX16, DHX29, DHX30, DHX32, DHX33, DHX35, DHX36,
DHX37, DHX38, DHX40, DHX57, DHX58, DHX8, DHX9, DIABLO, DIAPH3, DIDO1, DIMT1, DIP2A, DIP2B, DIP2C, DIPK1B, DIRAS2, DIS3, DIS3L, DIS3L2, DISP2, DISP3, DIXDC1, DKKL1, DLAT, DLD,
DLEC1, DLG1, DLG5, DLGAP3, DLGAP5, DLK2, DLL1, DLL3, DLX1, DLX2, DLX4, DMAC1, DMAC2, DMAC2L, DMAP1, DMC1, DMKN, DMRTA2, DMRTC2, DMTF1, DMTN, DMXL2, DNA2, DNAAF10, DNAAF2,
DNAAF3, DNAAF4, DNAAF5, DNAAF6, DNAAF9, DNAH1, DNAH11, DNAH17, DNAH2, DNAH6, DNAH7, DNAH8, DNAI1, DNAI3, DNAI7, DNAJA1, DNAJB12, DNAJB13, DNAJB14, DNAJB3P, DNAJB4, DNAJB6, DNAJB9, DNAJC1, DNAJC10,
DNAJC12, DNAJC13, DNAJC14, DNAJC15, DNAJC16, DNAJC17, DNAJC18, DNAJC19, DNAJC2, DNAJC21, DNAJC22, DNAJC24, DNAJC27, DNAJC28, DNAJC3, DNAJC30, DNAJC7, DNAJC8, DNAJC9, DNAL1, DNAL4, DNASE1L1, DNASE1L2, DNASE2B, DNER,
DNLZ, DNM1, DNM1L, DNM2, DNM3, DNM3OS, DNMBP, DNMT1, DNMT3A, DNMT3B, DNMT3L, DNPH1, DOC2A, DOCK10, DOCK2, DOCK3, DOCK4, DOCK5, DOCK6, DOCK8, DOCK9, DOK2, DOK3, DOK7, DOLK,
DONSON, DOP1A, DORIP1, DOT1L, DPAGT1, DPEP2, DPH1, DPH5, DPH6, DPH7, DPM3, DPP3, DPP4, DPP7, DPP8, DPPA3, DPY19L1, DPY19L3, DPY19L4, DPYSL2, DPYSL5, DR1, DRAM1, DRAM2, DRAP1,
DRC12, DRC2, DRC4, DRC5, DRC7, DRC8, DRC9, DROSHA, DSCC1, DSE, DSEL, DSP, DST, DSTYK, DTD1, DTD2, DTNB, DTNBP1, DTWD1, DTWD2, DTX2, DTX3, DTX3L, DTX4, DTYMK,
DUS4L, DUSP10, DUSP12, DUSP14, DUSP16, DUSP18, DUSP19, DUSP2, DUSP22, DUSP23, DUSP3, DUSP4, DUSP5, DUSP6, DUSP7, DUSP9, DXO, DYDC2, DYNC1I1, DYNC1I2, DYNC1LI1, DYNC2H1, DYNC2I2, DYNC2LI1, DYNLL1,
DYNLRB1, DYNLT1, DYNLT2B, DYNLT3, DYNLT4, DYRK1B, DYRK2, DYRK4, DZANK1, DZIP1, DZIP1L, DZIP3, E2F1, E2F2, E2F7, E2F8, EAF2, EAPP, EARS2, EBAG9, EBF1, EBF2, EBF3, EBNA1BP2, EBP,
EBPL, ECD, ECHDC1, ECHDC2, ECHDC3, ECHS1, ECI2, ECM1, ECPAS, ECSIT, ECT2, EDA, EDC3, EDDM3B, EDEM1, EDEM2, EDEM3, EDNRA, EDRF1, EEF1A1, EEF1AKMT1, EEF1AKMT2, EEF1AKMT3, EEF1B2, EEF1E1,
EEF2, EEF2KMT, EEFSEC, EEIG1, EEIG2, EEPD1, EFCAB10, EFCAB11, EFCAB12, EFCAB14, EFCAB7, EFCAB8, EFEMP2, EFHB, EFHC1, EFL1, EFNA1, EFNA3, EFNA4, EFNB1, EFNB2, EFR3A, EFR3B, EFS, EGFL7,
EGLN1, EGLN3, EGR2, EGR3, EGR4, EHBP1, EHD4, EHF, EHMT1, EI24, EID2, EID2B, EID3, EIF1, EIF1AX, EIF1B, EIF2A, EIF2AK2, EIF2AK3, EIF2AK4, EIF2B1, EIF2B2, EIF2B5, EIF2D, EIF2S2,
EIF2S3, EIF3A, EIF3C, EIF3E, EIF3F, EIF3J, EIF3K, EIF4A2, EIF4A3, EIF4B, EIF4E, EIF4E2, EIF4E3, EIF4G1, EIF4G3, EIF4H, EIF6, EIPR1, ELAC1, ELAC2, ELAPOR1, ELAPOR2, ELAVL3, ELAVL4, ELF1,
ELF4, ELK1, ELL2, ELL3, ELMOD2, ELMOD3, ELN, ELOA, ELOVL1, ELOVL2, ELOVL3, ELOVL4, ELOVL7, ELP1, ELP2, ELP3, ELP4, ELP5, ELP6, EMB, EMC1, EMC2, EMC3, EMC4, EMC7,
EMC9, EMD, EME1, EMG1, EMID1, EML2, EML5, EML6, EMSY, ENC1, ENDOU, ENDOV, ENG, ENHO, ENKUR, ENO1, ENO2, ENO4, ENOX2, ENPP1, ENPP4, ENPP5, ENTPD1, ENTPD2, ENTPD3,
ENTPD4, ENTPD5, ENTPD6, ENTPD7, ENTR1, ENY2, EOGT, EPAS1, EPB41L1, EPB41L2, EPB41L4A, EPB41L4B, EPB41L5, EPC1, EPC2, EPCAM, EPCIP, EPHA1, EPHA10, EPHA4, EPHA7, EPHA8, EPHB3, EPHB6, EPHX1,
EPHX2, EPHX3, EPM2A, EPN2, EPOP, EPRS1, EPS8L2, EPS8L3, ERAP1, ERBB3, ERBIN, ERC1, ERCC1, ERCC3, ERCC4, ERCC5, ERCC6, ERCC6L, ERCC6L2, ERCC8, ERG28, ERGIC1, ERGIC3, ERI1, ERI2,
ERICH1, ERICH2, ERICH4, ERICH6, ERLEC1, ERLIN1, ERLIN2, ERO1A, ERO1B, ERP29, ERP44, ERRFI1, ESAM, ESCO1, ESD, ESF1, ESPN, ESPNL, ESR2, ESRP2, ESS2, ESYT1, ESYT3, ETAA1, ETFA,
ETFB, ETFBKMT, ETFDH, ETFRF1, ETHE1, ETNK2, ETS1, ETS2, ETV1, ETV2, ETV3, ETV4, ETV5, EVA1B, EVC, EVC2, EVI2A, EVI2B, EVI5L, EVL, EVPL, EXD2, EXO1, EXO5, EXOC1,
EXOC3, EXOC3L4, EXOC4, EXOC6B, EXOC7, EXOC8, EXOG, EXOSC1, EXOSC10, EXOSC3, EXOSC5, EXOSC6, EXOSC7, EXOSC8, EXOSC9, EXTL1, EXTL2, EYA3, EZH2, F10, F11R, F2RL1, F2RL2, F2RL3, F3,
F7, F8A1, FA2H, FAABTP, FAAH, FAAP20, FABP1, FABP3, FABP5, FADD, FADS2, FADS6, FAH, FAHD2A, FAIM, FAM107B, FAM110B, FAM110D, FAM111A, FAM114A1, FAM114A2, FAM117B, FAM120B, FAM120C, FAM124A,
FAM131B, FAM135A, FAM13A, FAM149B1, FAM151A, FAM151B, FAM156A, FAM161B, FAM167B, FAM168A, FAM169A, FAM169BP, FAM171A1, FAM171A2, FAM174A, FAM174B, FAM174C, FAM178B, FAM187B, FAM193A, FAM193B, FAM199X, FAM204A, FAM20B, FAM216A,
FAM217B, FAM219A, FAM221A, FAM221B, FAM222A, FAM227A, FAM228B, FAM229A, FAM229B, FAM234B, FAM241B, FAM25C, FAM32A, FAM3A, FAM43A, FAM50A, FAM53C, FAM76A, FAM78A, FAM89A, FAM8A1, FAM91A1, FAN1, FANCA, FANCB,
FANCC, FANCD2, FANCF, FANCI, FANCL, FANCM, FANK1, FAR1, FARP2, FARSA, FAS, FASN, FASTKD1, FASTKD2, FASTKD3, FASTKD5, FAT4, FBH1, FBLN2, FBXL13, FBXL14, FBXL15, FBXL16, FBXL17, FBXL19,
FBXL2, FBXL20, FBXL21P, FBXL3, FBXL4, FBXO10, FBXO11, FBXO16, FBXO17, FBXO2, FBXO22, FBXO25, FBXO27, FBXO28, FBXO30, FBXO32, FBXO33, FBXO36, FBXO4, FBXO41, FBXO43, FBXO44, FBXO46, FBXO47, FBXO48,
FBXO5, FBXO7, FBXO8, FBXO9, FBXW10, FBXW5, FBXW8, FBXW9, FCER1G, FCGR2A, FCGRT, FCHSD1, FCHSD2, FCSK, FDX1, FDX2, FDXR, FEM1B, FEN1, FER, FERMT3, FERRY3, FES, FEZ2, FFAR1,
FGD2, FGD3, FGD4, FGD5, FGD6, FGF1, FGF11, FGF18, FGF19, FGF2, FGF22, FGF3, FGF8, FGFBP3, FGFR3, FGFR4, FGL2, FGR, FHIP1B, FHIT, FHL1, FHL5, FHOD3, FIBCD1, FIBP,
FICD, FIG4, FIGLA, FIMP1, FIRRM, FITM2, FJX1, FKBP10, FKBP11, FKBP14, FKBP2, FKBP3, FKBP5, FKTN, FLACC1, FLAD1, FLCN, FLI1, FLII, FLJ22184, FLNA, FLNB, FLT4, FLVCR1, FLVCR2,
FLYWCH1, FLYWCH2, FMC1, FMN1, FMN2, FMNL3, FMO1, FMO5, FMR1, FN1, FNBP1, FNBP1L, FNBP4, FNDC10, FNDC11, FNDC3A, FNDC3B, FNDC4, FNDC9, FNIP1, FNTA, FOCAD, FOLR1, FOLR2, FOSB,
FOSL1, FOSL2, FOXC1, FOXD1, FOXD2, FOXD3, FOXE1, FOXI3, FOXJ1, FOXJ2, FOXJ3, FOXM1, FOXO1, FOXO4, FOXO6, FOXQ1, FOXRED1, FPGT, FRA10AC1, FRAS1, FREM2, FRG1, FRMD5, FRMD6, FRMPD1,
FRRS1, FRS3, FRYL, FSAF1, FSCN1, FSD1L, FSD2, FSIP1, FSTL3, FTL, FTSJ1, FTSJ3, FUBP1, FUCA1, FUCA2, FUNDC1, FUNDC2, FUOM, FURIN, FUS, FUT4, FUT7, FUZ, FXR1, FXR2,
FXYD7, FYB1, FYCO1, FYN, FYRD1, FYTTD1, FZD2, FZD3, FZD4, FZD6, FZD8, FZD9, G2E3, G3BP1, G6PC3, G6PD, GAA, GAB1, GAB2, GAB3, GABBR1, GABPA, GABPB1, GABRB3, GABRD,
GADD45B, GADD45G, GADD45GIP1, GAL, GALC, GALM, GALNT11, GALNT12, GALNT15, GALNT2, GALNT4, GALNT6, GALR2, GALR3, GALT, GAN, GANC, GAPVD1, GAR1, GARS1, GAS1, GAS2, GAS2L1, GAS5, GAS6,
GASK1B, GATA2, GATA3, GATAD1, GATB, GATD1, GATM, GBE1, GBP3, GBP7, GBX2, GCA, GCAT, GCC2, GCDH, GCFC2, GCGR, GCH1, GCHFR, GCKR, GCN1, GCNT4, GCNT7, GCSH, GDAP2,
GDF1, GDF11, GDF3, GDI2, GDPD5, GDPGP1, GEMIN2, GEMIN4, GEMIN6, GEMIN8, GEN1, GET1, GET3, GET4, GFER, GFM1, GFM2, GFOD1, GFOD2, GFPT1, GFPT2, GFRA4, GGA1, GGA3, GGACT,
GGCT, GGH, GGN, GGNBP1, GGPS1, GGT5, GGT7, GGTA1P, GHDC, GHITM, GHRL, GIN1, GINM1, GINS1, GIP, GIPC2, GIPR, GJA1, GJB2, GJB4, GJB5, GJD3, GK5, GKAP1, GLA,
GLB1, GLB1L2, GLE1, GLI1, GLIPR1, GLIS1, GLIS2, GLMN, GLMP, GLOD4, GLRX2, GLRX3, GLS2, GLT6D1, GLTP, GLTPD2, GLUD1, GLUL, GLYCTK, GM2A, GMCL1, GMDS, GMFG, GMIP, GMNN,
GMPPA, GMPPB, GMPS, GNA14, GNAI1, GNAO1, GNAQ, GNAS-AS1, GNAT2, GNAZ, GNB1L, GNB3, GNB4, GNG10, GNG12, GNG13, GNG2, GNG3, GNG4, GNG5, GNG7, GNG8, GNL1, GNL3, GNL3L,
GNMT, GNPAT, GNPDA2, GNPNAT1, GOLGA1, GOLGA3, GOLGA5, GOLM2, GOLPH3, GOLPH3L, GOLT1A, GOLT1B, GON7, GOPC, GORAB, GOSR1, GOSR2, GOT1, GOT2, GP1BB, GP5, GP9, GPAA1, GPALPP1, GPAT2,
GPAT3, GPATCH1, GPATCH11, GPATCH2, GPATCH3, GPATCH4, GPATCH8, GPBP1, GPBP1L1, GPC1, GPC2, GPC3, GPC4, GPC5, GPCPD1, GPD1, GPD1L, GPD2, GPHA2, GPHN, GPKOW, GPN1, GPN2, GPN3, GPNMB
